VPS16
Homo sapiens, Harmonizome dataset Pathway Commons Protein-Protein Interactions

vacuolar protein sorting 16 homolog (S. cerevisiae). Vesicle mediated protein sorting plays an important role in segregation of intracellular molecules into distinct organelles. Genetic studies in yeast have identified more than 40 vacuolar protein sorting (VPS) genes involved in vesicle transport to vacuoles. This gene encodes the human homolog of yeast class C Vps16 protein. The mammalian class C Vps proteins are predominantly associated with late endosomes/lysosomes, and like their yeast counterparts, may mediate vesicle trafficking steps in the endosome/lysosome pathway. Two transcript variants encoding different isoforms have been found for this gene. [provided by RefSeq, Jul 2009] (NCBI Entrez Gene Database, 64601)

Link: http://www.ncbi.nlm.nih.gov/gene/64601
Set type: interacting protein
Association: protein-protein associations from low-throughput or high-throughput protein-protein interaction data
Measurement: association by data aggregation

Genes (694):
KHDRBS1 EIF2B1 NSMCE3 VAMP8 RAP2B MAP2K4 DOP1B VPS51 DGKK AIDA PTPN9 CLTC SNX27 DCTN3 CADPS2 GADD45GIP1 TBC1D10B HAUS1 TNPO1 BLOC1S4 FIG4 CDC42SE2 VTA1 VAV2 OSBPL11
VPS29 AKTIP USP9X GRB2 NSF DNM2 ATP6V1G1 ANXA5 SEL1L GNB1 AP2M1 PLA2G4A COG4 COPG1 STK38 MAP2K2 WASHC2A DYNLRB1 RAB13 PRKAB1 CNPY3 CDC42BPB BCAP29 SPC25 CDK11A
CHEK1 WASF2 SMC4 PPP1R9B ZW10 VPS45 CPNE1 EPHB2 ERGIC1 TTC19 RIC8A MOSPD2 RHOG NAGLU XPO7 DGKQ MVP MON1B TAOK3 VAMP7 OSBPL3 RHOF VPS28 NAPA SYK
ARHGEF10L RRAS LAMTOR3 EXOC3 NCSTN SNX13 DYNC1I2 DOCK1 PRAF2 PDCD4 VAPB ILKAP EHD4 TJP2 TRRAP APPL2 TSR1 ATP6V1D VTI1A MAPK13 ARHGEF1 CISD2 RALB SPECC1L SMAD4
STARD10 CDIPT RRAS2 PLEKHA1 SCAMP1 RIMS1 ANXA9 JAK1 TGFBRAP1 STEAP3 MARK2 PTPN6 VAC14 RBX1 RB1 BNIP1 PIK3C2B RAN DYNC1LI2 LIN7C DST TP53BP2 PRKAG1 SLC30A9 RAP1GDS1
ATP6V1E1 BCAP31 CHMP2A MAPKAPK2 WASH2P PRKCD AHNAK BIN1 SELENBP1 GM2A WASL EXOC5 RABAC1 CKAP5 DTNBP1 SEPTIN7 IQGAP2 SPTBN1 ATM ANXA6 RAB1A AP1M2 RAB11B ARHGEF2 SEPTIN10
AP3M1 SNX6 SNTB2 PLEKHH1 YKT6 MAP1S BAIAP2 PLEK2 TLN2 TFRC CDK4 STX7 CLPB DOCK6 CHP1 ECSIT ANXA4 SNX14 EXOC6 RAB3GAP1 TXLNA UBC LRP10 HSPA1B CACYBP
AP3D1 RPS6KA1 PRKAA1 RAB25 SH3BP1 STAT1 PLEC DNMBP FLOT1 RAB10 EPB41L2 STK39 SNX4 SH3GLB1 NEDD1 CHD4 ADRM1 ATP6V1H CIB1 EXOC7 GNAI1 LANCL1 MAPKAPK3 CALM1 ATP6V0C
SEPTIN9 EIF2B5 LGMN RAPGEF4 YIF1A EIF2D EIF2B4 ARL5A MOB1B ARL8B SNX5 ARL6IP1 GOLPH3L DYNC1LI1 MAD2L1 PHLDA2 AP1S1 NRAS ARL2 SNX15 SEPTIN14 AP2B1 STX17 ACOT11 TAP2
STXBP2 MYH9 GOLIM4 ARL15 RAB43 MCM2 RPS6KA4 SCYL1 PHLDA3 PLA2G4B MAPK8IP3 SIGMAR1 RPS6KA5 ANAPC7 VPS4B SEC22B CPNE3 COPZ1 SYNE2 PLIN3 SFT2D3 TMED10 RANGAP1 CLN5 GALC
ITPK1 SNX3 EPB41L5 ULK3 RAB3GAP2 NAAA SNX12 KIF4A GAA VPS39 GTPBP1 MAPK7 HAX1 COPE SNX7 STX18 BLOC1S5 HIP1R ARHGEF26 GSK3B ELMO3 CFL1 RALA SNX9 VPS25
KIF1A EGFR SH2D3A WDFY1 EXOC8 SCAMP3 ARF1 KIF20B ATP6V1A SNX17 VPS4A XPO4 GPRC5A SCFD1 DYNLL1 ASAH1 SDF4 PDS5B CNN2 CTNNB1 CSNK1A1 RUFY1 NEU1 SEPTIN8 SCAMP2
COMMD3 SHD ARAF HTT SEPTIN11 MYOF KLC2 CDK5 PIN1 ARCN1 GAPVD1 MAPK8 EPS8L3 CDK1 SNX8 OXSR1 ATP6V0D1 DYNC1H1 PLEKHF2 HOOK3 EPS8L2 FLNB STAT6 STX16 IQGAP1
NCAPG FERMT1 STAM GDI2 RINT1 ATR PICK1 NRBP1 SACM1L EPHA2 TRAPPC4 RAB17 VPS33A STOML2 EXPH5 PRKDC KLC4 RAB7A MVB12A GOSR1 EPS8 GIGYF2 TM9SF1 NEK6 RANBP17
AP3S1 NAPG IST1 TBC1D15 ARFGEF2 SEC61B DIAPH1 TXLNG NUDC ILK IPCEF1 FGD4 SH3GLB2 STAT5A GNAQ VIPAS39 MAPRE1 SMAD2 GNAI2 RAB5B WLS SNF8 PPP2CA NIBAN2 PTPN1
RHOA RHEB TUBGCP2 VPS52 STARD7 ATP6V1C2 VRK1 PLEKHA5 ANKFY1 ARF6 TBC1D1 NEK9 TAOK1 CHD3 STAG1 PGAM5 ACTN4 DNM1L BLOC1S1 CHMP5 RAB19 STX12 HOOK1 GOSR2 ACSF2
BLOC1S2 PMF1 SCP2 SNX1 LEMD3 RAB14 CLASP2 USH1C CTSA RABL6 OSBP KLC1 PPM1A LAMP2 ATP6V1C1 PPP4R3A PDZD8 SNPH SMC3 ARFRP1 RAB9A SFT2D2 TSC1 TRAPPC3 LMO7
CAB39 GOPC PDCD6 MYO7B ANXA3 TJP1 PHB2 ANKRD11 MAPK3 TBC1D17 ARHGAP18 VPS41 VPS33B SMC1A EXOC1 RAB8A HIP1 WASHC5 SAR1A SEPTIN2 ZFYVE1 ADAM10 LGR5 RAC1 TBC1D4
STX5 PLEKHG3 PKN2 AP2A1 STXBP3 SEC61G PRKAR2A ANXA7 PPP1CA XPOT SGK3 BCCIP COPB1 RABL3 STARD5 VASP KIF5B RIF1 SCARB2 ZWILCH RAB18 PIK3R4 CENPV AGK GRTP1
SHB SEC23A ARL1 PACSIN2 ANXA2 AP3B1 LYN SYNJ2BP HGS LSG1 RSF1 TRIM24 PLEKHA2 RAB6A ZWINT EIF2B3 SKP1 STX4 GNAI3 NF2 ARHGAP8 CSNK1D GBA1 ARF4 ERGIC2
BAZ1B KIF11 NF1 COG3 RHOT1 HCFC1 ATG3 ARAP1 CTNND1 PPP2R2A TNK1 ATG5 PITPNM1 SEC31A PITPNA ATG7 SMC2 CPLX1 TOM1 USE1 BET1 SNAP29 CUX1 HOOK2 ARL8A
VAMP3 STAMBPL1 UNC93B1 NUP50 CDC42BPG ERLIN2 SCFD2 TAGLN2 RAB2A TNFAIP8 MAP2K3 CSNK2A2 COPB2 CCND1 WDFY3 ARAP3 PITPNB USP8 ARHGAP35 LRCH4 REPS1 URGCP RSU1 PSEN1 HLA-C
RACGAP1 AP1G1 SCAMP4 PIK3R1 ATP6V1B2 LAMP1 VAPA DCTN2 COG5 EIF2B2 CDC42 RAP1A AKT1S1 TMED1 EHD1 TRAPPC5 RTN3 SWAP70 TRIM28 PLEKHA7 TTI1 EXOC2 TPX2 FGD3 EXOC4
KNTC1 CANX NKIRAS2 CLTA ERBB3 TELO2 RHOT2 FNBP1L BLOC1S6 WASHC4 VPS35 GBF1 MAPK1 TEC ROCK1 RPS6KA3 MAPK14 AP2A2 GOLPH3 ABI1 RAB35 PPP5C VPS37B DOCK5 ABR
KIF2A VPS36 ARHGAP1 SEC61A1 SNX2 GNA11 STAT5B ERGIC3 GOLT1B IRF9 RAB23 MYO6 KIFC1 SNAP23 SNAPIN STAT3 PCTP PCYOX1 ZFPL1 ANXA11 SLC25A33 PPT1 FLII PSAP PDS5A
CHMP6 VPS26A PPM1B UHRF1 MTOR PDCD6IP GOLGA7 LRBA TLN1 RAB21 HLA-B RAB5A SH3GL2 CDC5L TBC1D9B GRIPAP1 CDC23 RANBP1 RACK1 CHMP1B CASK CHMP1A RABL2A FRMPD3 RASL11A
ACAP2 DUSP3 MON2 PTK2B PTK2 STX3 PHB1 ARHGAP17 IQGAP3 ARFGEF1 PTP4A1 PPP2R1B RAB20 RAB5C RMND1 DIDO1 TSG101 GNAS VPS18 UVRAG CALR PLS1 GLYR1 PPP1R7 CLCN7
PPP1CB TAP1 OSBPL10 ERBIN ERLIN1 VPS11 RIN1 ANXA1 CCDC50 HAUS3 USO1 OSBPL8 RAB33B RABEP1 WAPL UCHL3 BAZ1A ASPSCR1 RAB1B
